Organism: Mus musculus
Source: DIANA-TarBase v9

Targets supported by HITS-CLIP (31):
- H1f0 (H1.0 linker histone)
- Zfp827 (zinc finger protein 827)
- Ddx54 (DEAD box helicase 54)
- Alkbh4 (alkB homolog 4, lysine demethylase)
- Nploc4 (NPL4 homolog, ubiquitin recognition factor)
- Hspa5 (heat shock protein family A (Hsp70) member 5)
- Zfp148 (zinc finger protein 148)
- Vps54 (VPS54 GARP complex subunit)
- Samtor (S-adenosylmethionine sensor upstream of mTORC1)
- Ubtf (upstream binding transcription factor, RNA polymerase I)
- Yy1 (YY1 transcription factor)
- Zmiz1 (zinc finger, MIZ-type containing 1)
- Snap29 (synaptosomal-associated protein 29)
- Pfkfb3 (6-phosphofructo-2-kinase/fructose-2,6-biphosphatase 3)
- Nfkbia (nuclear factor of kappa light polypeptide gene enhancer in B cells inhibitor, alpha)
- Fhod1 (formin homology 2 domain containing 1)
- Nsmce1 (NSE1 homolog, SMC5-SMC6 complex component)
- Plagl2 (pleiomorphic adenoma gene-like 2)
- Mphosph10 (M-phase phosphoprotein 10 (U3 small nucleolar ribonucleoprotein))
- Dnajc16 (DnaJ heat shock protein family (Hsp40) member C16)
- Itpr1 (inositol 1,4,5-trisphosphate receptor 1)
- Lrrc32 (leucine rich repeat containing 32)
- Ep300 (E1A binding protein p300)
- Srsf2 (serine and arginine-rich splicing factor 2)
- Gmcl1 (germ cell-less, spermatogenesis associated 1)
- Itpkb (inositol 1,4,5-trisphosphate 3-kinase B)
- Taok1 (TAO kinase 1)
- Arhgap1 (Rho GTPase activating protein 1)
- Tnrc6a (trinucleotide repeat containing 6a)
- Ethe1 (ethylmalonic encephalopathy 1)
- Il7r (interleukin 7 receptor)

microRNA: mmu-miR-7039-5p
